pelvic inflammatory disease
Danio rerio, Alliance of Genome Resources disease annotations

A female reproductive system disease that is characterized by an infection of the female reproductive organs.

Identifier: DOID:1003
Synonyms: adnexitis; inflammatory pelvic diseases; PID
Parent terms: is a bacterial infectious disease; is a Pelvic Infection; is a Adnexal Diseases
Child terms with annotated genes: endometritis (6); salpingitis (1)
Evidence codes: IEA electronic annotation

Associated genes (8):
- apcs (amyloid P component, serum): marker via orthology, IEA based on CRP (Hsa)
- crp3 (C-reactive protein 3): marker via orthology, IEA based on CRP (Hsa)
- crp4 (C-reactive protein 4): marker via orthology, IEA based on CRP (Hsa)
- crp5 (c-reactive protein, pentraxin-related 5): marker via orthology, IEA based on CRP (Hsa)
- crp6 (C-reactive protein 6): marker via orthology, IEA based on CRP (Hsa)
- crp7 (C-reactive protein 7): marker via orthology, IEA based on CRP (Hsa)
- ptx3a (pentraxin 3, long a): marker via orthology, IEA based on PTX3 (Hsa)
- ptx3b (pentraxin 3, long b): marker via orthology, IEA based on PTX3 (Hsa)

Further genes annotated to more specific terms (7):
- casp3a (caspase 3, apoptosis-related cysteine peptidase a)
- casp3b (caspase 3, apoptosis-related cysteine peptidase b)
- casp6a (caspase 6, apoptosis-related cysteine peptidase a)
- casp6b.1 (caspase 6b.1, apoptosis-related cysteine peptidase)
- casp6b.2 (caspase 6b.2, apoptosis-related cysteine peptidase)
- casp7 (caspase 7, apoptosis-related cysteine peptidase)
- cftr (CF transmembrane conductance regulator)
